monoacylglycerol biosynthetic process
Mus musculus, Gene Ontology annotations

The chemical reactions and pathways resulting in the formation of monoacylglycerol, any ester of glycerol in which any one of its hydroxyl groups has been acylated with a fatty acid, the other being non-esterified.

Identifier: GO:0006640
Synonyms: monoacylglycerol anabolism; monoacylglycerol biosynthesis; monoacylglycerol formation; monoacylglycerol synthesis; monoglyceride biosynthesis; monoglyceride biosynthetic process
Parent terms: is a monoacylglycerol metabolic process; is a acylglycerol biosynthetic process
Aspect: biological process
Evidence codes: IEA electronic annotation; IMP mutant phenotype; ISO sequence orthology; ISS sequence or structural similarity

Genes annotated directly (2):
- Dgat1 (diacylglycerol O-acyltransferase 1): involved in, IMP PMID:28420705; IEA; ISO
- Dgat2l6 (diacylglycerol O-acyltransferase 2-like 6): involved in, IEA; ISO

Genes annotated directly: involved in, ISS; IEA; ISO (4):
- Awat2 (acyl-CoA wax alcohol acyltransferase 2)
- Dgat2 (diacylglycerol O-acyltransferase 2)
- Mogat2 (monoacylglycerol O-acyltransferase 2)
- Pla2g4a (phospholipase A2, group IVA (cytosolic, calcium-dependent))
